Organism: Homo sapiens
Source: DrugCentral

Targets (5):
- ABCB1 (ATP binding cassette subfamily B member 1): pIC50 5.12; transporter
- ABCC1 (ATP binding cassette subfamily C member 1 (ABCC1 blood group)): pIC50 5.07; transporter
- ABCC2 (ATP binding cassette subfamily C member 2): pIC50 5.11; transporter
- ABCC3 (ATP binding cassette subfamily C member 3): pIC50 5.29; transporter
- ABCG2 (ATP binding cassette subfamily G member 2 (JR blood group)): pIC50 5.22; transporter

Compound: etravirine
